Disease: Meige syndrome
Species: Rattus norvegicus
Database: Rat Genome Database disease ontology annotations
Description: A cranio-facial dystonia that is accompanied by blepharospasm.
Identifier: DOID:3982
Synonyms: Blepharospasm Oromandibular Dyskinesia; blepharospasm-oromandibular dyskinesias; Blepharospasm Oromandibular Dystonia; Blepharospasm-Oromandibular Dystonias; Blepharospasm Oromandibular Dystonia Syndrome; Blepharospasm-Oromandibular Dystonia Syndromes
Parent terms: is a cranio-facial dystonia; is a syndrome; is a basal ganglia disease
Evidence codes: ISO sequence orthology

Genes annotated directly (1):
- Flt4 (Fms related receptor tyrosine kinase 4): ISO from ClinVar
